Regulation of Cellular Response to Growth Factor Stimulus (GO:0090287)
Homo sapiens, Enrichr library GO Biological Process 2026

Set type: genes annotated to a Gene Ontology biological process
Resource: http://www.geneontology.org/

Genes (29):
CASK, CUL1, DLL1, DMD, DOK5, FBXL15, FST, FSTL1, FSTL3, FSTL4, FSTL5, HIF1AN, ITGA3, LRIT3, NOG, NRP1, OTX2, PCSK6, PRMT1, RBX1, SFRP4, SKP1, SLIT2, SULF1, TFAP2B,
TMEM204, TWSG1, XIAP, ZDHHC17
